Organism: Homo sapiens
Source: Probes & Drugs

Targets (4):
- CA1 (carbonic anhydrase 1): biochemical pActivity 6.37
- CA2 (carbonic anhydrase 2): biochemical pActivity 6.48
- CA4 (carbonic anhydrase 4): biochemical pActivity 5.7
- CA9 (carbonic anhydrase 9): biochemical pActivity 8.06

Compound: PD134189
